# rno-miR-346

Organism: Rattus norvegicus
Source: miRDB v6.0
Method: targets predicted by MirTarget, scored from 50 to 100; a score above 80 is most likely real

Predicted targets, score 80 to 90 (16):
Lyrm7, Cmklr1, Fiz1, Shoc2, Ptgfr, Zfp94, Abcg1, Suv39h1, Tafa5, Klf4, Adam10, Dbil5, Lhx6, Nodal, Epc1, C1qtnf3

Predicted targets, score 90 to 100 (10):
- Bcl6 (BCL6, transcription repressor)
- Nxph1 (neurexophilin 1)
- Sgcg (sarcoglycan, gamma)
- Tmem26 (transmembrane protein 26)
- Scara5 (scavenger receptor class A, member 5)
- Tmem9b (TMEM9 domain family, member B)
- Wipf1 (WAS/WASL interacting protein family, member 1)
- Ror1 (receptor tyrosine kinase-like orphan receptor 1)
- Rims2 (regulating synaptic membrane exocytosis 2)
- Naalad2 (N-acetylated alpha-linked acidic dipeptidase 2)

Transcript models since retired from RefSeq, score 80 or more (2):
NM_001107268, NM_001108321
